# spinocerebellar ataxia 48

Organism: Homo sapiens
Source: GenCC gene-disease validity submissions

Genes (1):
- STUB1 (STIP1 homology and U-box containing protein 1): strong (autosomal dominant, Ambry Genetics); strong (autosomal dominant, Labcorp Genetics (formerly Invitae)) PMID:30381368 PMID:31571321; strong (autosomal dominant, PanelApp Australia) PMID:24742043 PMID:25258038; supportive (autosomal dominant, Orphanet) PMID:30381368

Identifier: MONDO:0032526
